cellular response to carbohydrate stimulus
Mus musculus, miEAA, miRPathDB GO Biological process mature

microRNAs (6):
mmu-miR-151-3p mmu-miR-1a-3p mmu-miR-206-3p mmu-miR-33-5p mmu-miR-378b mmu-miR-463-3p
